GO term: S-methyl-5-thioribose-1-phosphate isomerase activity
Species: Pseudomonas aeruginosa PAO1
Database: Gene Ontology annotations
Description: Catalysis of the reaction: S-methyl-5-thio-alpha-D-ribose 1-phosphate = S-methyl-5-thio-D-ribulose 1-phosphate.
Identifier: GO:0046523
Synonyms: 5-methylthioribose-1-phosphate isomerase activity
Parent terms: is a intramolecular oxidoreductase activity, interconverting aldoses and ketoses
Aspect: molecular function
Evidence codes: IBA biological aspect of ancestor; IEA electronic annotation

Genes annotated directly (1):
- PA3169 (methylthioribose-1-phosphate isomerase): enables, IEA; IBA
